Propionigenium modestum: curated Gene Ontology annotations
Source: UniProt-GOA
Evidence codes: EXP inferred from experiment

plasma membrane (cellular component, GO:0005886)
- mmdB (Methylmalonyl-CoA decarboxylase subunit beta): located in, EXP PMID:9428714
- mmdD (Methylmalonyl-CoA decarboxylase subunit delta): located in, EXP PMID:9428714
- mmdC (Methylmalonyl-CoA decarboxylase subunit gamma): located in, EXP PMID:9428714
- mmdA (Methylmalonyl-CoA decarboxylase subunit alpha): located in, EXP PMID:9428714
